Gene set: Acute Lymphoblastic Leukemia
Species: Homo sapiens
Database: Harmonizome dataset DisGeNET Gene-Disease Associations
Description: When the disease process is confined to a mass lesion with no or minimal evidence of blood and less than 25% marrow involvement, the diagnosis is lymphoblastic lymphoma; with blood and greater than 25% marrow involvement, ALL is the appropriate term.. Leukemia with an acute onset, characterized by the presence of lymphoblasts in the bone marrow and the peripheral blood. It includes the acute B lymphoblastic leukemia and acute T lymphoblastic leukemia.|A neoplasm characterized by abnormalities of the lymphoid cell precursors leading to excessive lymphoblasts in the marrow and other organs. It is the most common cancer in children and accounts for the vast majority of all childhood leukemias.|A leukemia/lymphoma found predominately in children and adolescents and characterized by a high number of lymphoblasts and solid tumor lesions. Frequent sites involve LYMPH NODES, skin, and bones. It most commonly presents as leukemia.|Leukemia with an acute onset, characterized by the presence of lymphoblasts in the bone marrow and the peripheral blood. It includes the precursor B lymphoblastic leukemia and precursor T lymphoblastic leukemia. (Experimental Factor Ontology, EFO_0000220)
Link: https://www.disgenet.org/browser/0/1/0/C0522628
Set type: disease
Association: gene-disease associations curated from genetic association studies
Measurement: genetic association by data aggregation from genome-wide association and other genetic association studies

Genes (26):
- ABL1 (ABL proto-oncogene 1, non-receptor tyrosine kinase)
- ARR3 (arrestin 3)
- CASR (calcium sensing receptor)
- CRLF2 (cytokine receptor like factor 2)
- CXADR (CXADR cell adhesion molecule)
- DES (desmin)
- DNMT3A (DNA methyltransferase 3 alpha)
- ETV6 (ETS variant transcription factor 6)
- EZH2 (enhancer of zeste 2 polycomb repressive complex 2 subunit)
- FGFR1 (fibroblast growth factor receptor 1)
- IKZF1 (IKAROS family zinc finger 1)
- IL7R (interleukin 7 receptor)
- JAK1 (Janus kinase 1)
- JAK2 (Janus kinase 2)
- MTAP (methylthioadenosine phosphorylase)
- NR1I3 (nuclear receptor subfamily 1 group I member 3)
- PAX5 (paired box 5)
- PBX1 (PBX homeobox 1)
- PRKAR1A (protein kinase cAMP-dependent type I regulatory subunit alpha)
- RTEL1 (regulator of telomere elongation helicase 1)
- RUNX1 (RUNX family transcription factor 1)
- S100A1 (S100 calcium binding protein A1)
- S100B (S100 calcium binding protein B)
- SPG7 (SPG7 matrix AAA peptidase subunit, paraplegin)
- TPO (thyroid peroxidase)
- TRIM13 (tripartite motif containing 13)
